iModulon: Sulfoquinovose iModulon
Species: Escherichia coli K-12 MG1655
Database: iModulonDB, dataset precise1k
Regulator: CsqR
Function: Sulfoquinovose transport and catabolism
Category: Uncharacterized
Overlap with the known regulon: precision 50%, recall 100%
Method: independent component analysis of an RNA expression compendium
Expression variance explained: 0.12%

Member genes:
- ompL (b3875): putative outer membrane porin L [Cell wall/membrane/envelope biogenesis]
- yihO (b3876): putative sulfoquinovose transporter [Carbohydrate transport and metabolism]
- yihP (b3877): putative 2,3-dihydroxypropane-1-sulfonate export protein [Carbohydrate transport and metabolism]
- yihQ (b3878): sulfoquinovosidase [Carbohydrate transport and metabolism]
- yihR (b3879): putative aldose 1-epimerase YihR [Carbohydrate transport and metabolism]
- yihS (b3880): sulfoquinovose isomerase [Carbohydrate transport and metabolism]
- yihT (b3881): 6-deoxy-6-sulfofructose-1-phosphate aldolase [Carbohydrate transport and metabolism]
- yihU (b3882): 3-sulfolactaldehyde reductase [Lipid transport and metabolism]
- yihV (b3883): 6-deoxy-6-sulfofructose kinase [Nucleotide transport and metabolism]
- csqR (b3884): putative DNA-binding transcriptional regulator YihW [Transcription]
